Gallopamil
Homo sapiens, DSigDB

Evidence: PubChem bioassay activity

Targets (1):
- TDP1 (tyrosyl-DNA phosphodiesterase 1): Potency 23.9579 uM
